Set: PMC5728719-elife-28415-fig4-data1.xlsx-DEG Info HH13 Lead Like Up txt-Name
Species: Homo sapiens
Database: Enrichr library Rummagene signatures
Study: PMC5728719
Set type: gene sets mined from supplementary tables of open-access papers
Resource: https://rummagene.com/

Labelled up (38):
- OSMR (oncostatin M receptor)
- KCNK15 (potassium two pore domain channel subfamily K member 15)
- NOXO1 (NADPH oxidase organizer 1)
- NOX3 (NADPH oxidase 3)
- CFAP184 (cilia and flagella associated protein 184)
- PTAFR (platelet activating factor receptor)
- RAB44 (RAB44, member RAS oncogene family)
- STMN4 (stathmin 4)
- CRACR2A (calcium release activated channel regulator 2A)
- ADIPOQ (adiponectin, C1Q and collagen domain containing)
- SLC17A8 (solute carrier family 17 member 8)
- NUAK2 (NUAK family kinase 2)
- ZPLD1 (zona pellucida like domain containing 1)
- CCNA1 (cyclin A1)
- HOGA1 (4-hydroxy-2-oxoglutarate aldolase 1)
- OPRL1 (opioid related nociceptin receptor 1)
- SH2D2A (SH2 domain containing 2A)
- TBX4 (T-box transcription factor 4)
- NFE2L1 (NFE2 like bZIP transcription factor 1)
- AIFM3 (AIF family member 3)
- VNN1 (vanin 1)
- NPY5R (neuropeptide Y receptor Y5)
- GPR83 (G protein-coupled receptor 83)
- TNS4 (tensin 4)
- SOST (sclerostin)
- CAPN8 (calpain 8)
- PCARE (photoreceptor cilium actin regulator)
- SLC5A7 (solute carrier family 5 member 7)
- JADE2 (jade family PHD finger 2)
- TMEM117 (transmembrane protein 117)
- RNF212 (ring finger protein 212)
- WNT4 (Wnt family member 4)
- FGF7 (fibroblast growth factor 7)
- OVOL2 (ovo like zinc finger 2)
- CDHR4 (cadherin related family member 4)
- BMP15 (bone morphogenetic protein 15)
- OIT3 (oncoprotein induced transcript 3)
- TAGLN2 (transgelin 2)
